# HMX3 (H6 family homeobox 3)

Organism: Homo sapiens
Source: ChEA3 tissue library, pancreas
Content: genes co-expressed with the factor in samples of this tissue

Co-expressed genes (300):
AKT2, MED29, PAF1, HMX2, FOXO1B, HOXC10, TIMM50, SUPT5H, PSMC4, HOXC13, BARX1, ESX1, RP11-126O22.1, HOXC12, FBL, PRR35, DDX43, CEND1, FBXO17, H3P4, TBX1, SAMD4B, TMEM278, KCNQ5, ZNHIT6,
VAX1, HHIPL2, CARD18, PRAME, RP1-302G2.5, TRIM6, FBXO27, EID2, RP11-561N12.5, RPS16, KIF25, GNA12, CTB-14A14.2, HOXC11, PITX3, ELOVL2, CIMAP1D, OOEP, RGS20, POLR1E, CYB5R2, DLL3, RBM24, ZNF780B, HTR1B,
KHSRPP1, RP11-126O22.11, MYBL1, RP11-146E13.5, EIF3K, RP11-126O22.10, DDIAS, B4GALNT1, RP11-126O22.9, NRIP3, SLC35F2, TPX2, RP11-125H8.1, CTPS1, MICB, EIF4G2, ZNF878, PAX2, RP11-126O22.8, RP11-126O22.2, RUMY2, CA8, NFKBIB, SLC10A4, RP11-71B7.1,
CEP55, LRFN1, UBE2S, RRM2, MELK, ARHGAP11A, RP11-126O22.7, CBX3, ATP8B3, CCNP, TP53TG3B, CCT6A, RP11-501C14.7, PPP1R14A, ACP7, PLEKHG2, MFGE8, CGAS, CEP20, OSTM1, ACOT12, NIPA1, RFLNB, CCP110, PABIR2,
MAP3K10, AVPR2, CBL, CLTA, DLX2, CIP2A, RP11-145E5.5, MCOLN2, DRAP1, ARHGAP29, ATF5, FZD9, RUMY4, FAM43B, OR2AG2, CEP85, UBASH3B, RPS6P8, RP11-561N12.6, CABYR, EPB41L2, EFHD1, ANLN, CENPI, KRR1,
NUP98, NXN, MRPS12, EIF5A2, KIF4A, AKAP12, INHBB, SATB2, ARHGAP19, GRHPR, KIF23, DLX3, RACGAP1, ERCC6L, FKBP1A, C1QTNF12, AC013461.1, RP11-126O22.6, SGO2, BUB1B, ANKRD63, HAPLN3, CRIPTOP7, IPO7, NRG2,
BTG4, RP11-126O22.3, BUB1, KLHL5, DPY19L2P1, CDCA5, LRRC8C, MT1L, RP11-55J15.2, HERC4, RPSAP65, CYP26C1, RP11-126O22.5, U2AF2, RBFA, DYRK1B, FAM43A, SPDL1, INPP5A, EIF3EP1, GPIHBP1, NETO2, SPAG5, BIRC5, GRK1,
MREG, BFAR, ZBTB5, WDR76, OR1F2P, CDC7, TCAM1P, NF2, RPL29P23, CENPVL3, NEU4, RP11-494O16.3, CHD5, MTFR1, BASP1, PRC1, KLHL4, ABCC1, CD109, TYMS, LA16C-60H5.7, PERP, RUMY1, CCDC63, DEPDC1,
PGAM1, HOXC6, TNNT1, ADORA2B, ASCC1, MERTK, ALYREF, RP11-564D11.3, WBP1L, EIF3B, SPMAP2, CENPVL1, RP11-141O19.1, STAC, HOXB7, RP11-834C11.12, NAP1L4, ZNF546, CTD-2006C1.10, KNL1, EPDR1, GAS2L3, PTCHD3, ECT2, PRIM2,
TP53TG3C, ITPRIPL1, IL31RA, KPNB1, GBX2, MRGBP, OTUB2, RP11-38J22.2, SH2D5, STEAP1B, CHORDC1, RP11-496I2.5, POFUT1, HLTF, FIGNL1, NEMP1, ECH1, HJURP, RNF182, POM121L2, SLC29A1, RP11-126O22.4, HSF2BP, NCEH1, RRS1,
AC008427.2, ELMOD1, EIF3J, HS3ST6, BUB3, HNRNPF, GALNT7, GNG13, OIP5, SBK3, SNX18P7, UBE2M, ARL6IP1, EMD, RAP2CP1, C12orf56, MED15P5, MYPN, GINS1, ZNF215, CHEK1, RP11-243J16.8, ARSI, SLC4A7, FHL2,
ZWILCH, CSH2, PTPN14, BNIP3P11, NSUN2, YBX2, FSCN1, ERLIN1, KRT32, TMEM26, VBP1, CDCA8, PRR23A, CACNG7, VIM, RBMXL2, TOPBP1, CENPH, DNAJC9, GARIN2, PTGES3, KIF11, CEP57L1, RHPN2, UBA2
